PMC8276023-DataSheet 2.xlsx-Table S15-Table S15 Commonly Up-Regulated Proteins Of M1 Polarization Compared With M0 And M2 Macrophages 4FC In Both The THP-1 And RAW264 7 Cell Models
Homo sapiens, Enrichr library Rummagene signatures

Study: PMC8276023
Set type: gene sets mined from supplementary tables of open-access papers
Resource: https://rummagene.com/

Labelled up (15):
ACOD1 CD40 CMPK2 GBP1 GBP2 GBP3 IFIT1 IFIT1B IFIT2 IFIT3 ISG15 PTGS2 RSAD2 SERPINB2 SLC15A3
